GO0070207 protein homotrimerization
Homo sapiens, miEAA, miRWalk GO mature

microRNAs (27):
hsa-let-7b-5p, hsa-miR-1-3p, hsa-miR-124-3p, hsa-miR-135a-5p, hsa-miR-149-5p, hsa-miR-155-5p, hsa-miR-195-5p, hsa-miR-196a-5p, hsa-miR-199a-5p, hsa-miR-221-3p, hsa-miR-26b-5p, hsa-miR-30a-5p, hsa-miR-30b-5p, hsa-miR-320a-3p, hsa-miR-335-5p, hsa-miR-340-5p, hsa-miR-451a, hsa-miR-484, hsa-miR-590-3p, hsa-miR-652-3p, hsa-miR-7-5p, hsa-miR-744-5p, hsa-miR-769-5p, hsa-miR-92a-3p, hsa-miR-92b-3p,
hsa-miR-96-5p, hsa-miR-99a-5p
